Organism: Homo sapiens
Source: DisGeNET, curated associations
Class: Neoplastic Process

Associated genes (109):
- WT1 (WT1 transcription factor): score 0.60; CTD, GENOMICS_ENGLAND; 2 papers
- MCAM (melanoma cell adhesion molecule): score 0.50; CTD; 2 papers
- BAP1 (BRCA1 associated deubiquitinase 1): score 0.50; CTD; 5 papers
- BCL10 (BCL10 immune signaling adaptor): score 0.41; CTD; 0 papers
- CALB2 (calbindin 2): score 0.40; CTD; 1 papers
- CDKN2A (cyclin dependent kinase inhibitor 2A): score 0.40; CTD; 3 papers
- TP53 (tumor protein p53): score 0.40; CTD; 1 papers
- MSLN (mesothelin): score 0.40; CTD; 2 papers
- NF2 (NF2, moesin-ezrin-radixin like (MERLIN) tumor suppressor): score 0.39; CTD; 5 papers
- EGFR (epidermal growth factor receptor): score 0.37; CTD; 1 papers
- MIR126 (microRNA 126): score 0.37; CTD; 1 papers
- EFEMP1 (EGF-like fibulin extracellular matrix protein 1): score 0.36; CTD; 1 papers
- CTNNB1 (catenin beta 1): score 0.35; CTD; 1 papers
- NAT2 (N-acetyltransferase 2): score 0.34; CTD; 1 papers
- GSTM1 (glutathione S-transferase mu 1): score 0.34; CTD; 1 papers
- MET (MET proto-oncogene, receptor tyrosine kinase): score 0.34; CTD; 1 papers
- BCL2 (BCL2 apoptosis regulator): score 0.33; CTD; 1 papers
- MDK (midkine): score 0.33; CTD; 1 papers
- PARP1 (poly(ADP-ribose) polymerase 1): score 0.32; CTD; 1 papers
- IFNG (interferon gamma): score 0.32; CTD; 1 papers
- CSF1 (colony stimulating factor 1): score 0.31; CTD; 1 papers
- EPHX1 (epoxide hydrolase 1): score 0.31; CTD; 1 papers
- HGF (hepatocyte growth factor): score 0.31; CTD; 1 papers
- IL1A (interleukin 1 alpha): score 0.31; CTD; 1 papers
- IL6 (interleukin 6): score 0.31; CTD; 1 papers
- MUC1 (mucin 1, cell surface associated): score 0.31; CTD; 1 papers
- NGF (nerve growth factor): score 0.31; CTD; 1 papers
- CCL5 (C-C motif chemokine ligand 5): score 0.31; CTD; 1 papers
- CXCL12 (C-X-C motif chemokine ligand 12): score 0.31; CTD; 1 papers
- TXN (thioredoxin): score 0.31; CTD; 1 papers
- VIM (vimentin): score 0.31; CTD; 1 papers
- PDPN (podoplanin): score 0.31; CTD; 1 papers
- COPG1 (coat protein complex I subunit gamma 1): score 0.31; CTD; 1 papers
- SETD2 (SET domain containing 2, histone lysine methyltransferase): score 0.31; CTD; 1 papers
- TRAF7 (TNF receptor associated factor 7): score 0.31; CTD; 1 papers
- ANXA2 (annexin A2): score 0.30; CTD; 1 papers
- APOA1 (apolipoprotein A1): score 0.30; CTD; 1 papers
- C9 (complement C9): score 0.30; CTD; 1 papers
- TNFRSF8 (TNF receptor superfamily member 8): score 0.30; CTD; 1 papers
- CDK6 (cyclin dependent kinase 6): score 0.30; CTD; 1 papers
- CDKN1A (cyclin dependent kinase inhibitor 1A): score 0.30; CTD; 1 papers
- COL12A1 (collagen type XII alpha 1 chain): score 0.30; CTD; 1 papers
- DDX3X (DEAD-box helicase 3 X-linked): score 0.30; CTD; 1 papers
- F9 (coagulation factor IX): score 0.30; CTD; 1 papers
- FCN2 (ficolin 2): score 0.30; CTD; 1 papers
- FGF9 (fibroblast growth factor 9): score 0.30; CTD; 1 papers
- MLANA (melan-A): score 0.30; CTD; 1 papers
- FN1 (fibronectin 1): score 0.30; CTD; 1 papers
- FTH1 (ferritin heavy chain 1): score 0.30; CTD; 1 papers
- GPR27 (G protein-coupled receptor 27): score 0.30; CTD; 1 papers
- GPR37 (G protein-coupled receptor 37): score 0.30; CTD; 1 papers
- ICAM2 (intercellular adhesion molecule 2): score 0.30; CTD; 1 papers
- IL2RA (interleukin 2 receptor subunit alpha): score 0.30; CTD; 1 papers
- IL3 (interleukin 3): score 0.30; CTD; 1 papers
- IL4 (interleukin 4): score 0.30; CTD; 1 papers
- CXCL8 (C-X-C motif chemokine ligand 8): score 0.30; CTD; 1 papers
- IL12B (interleukin 12B): score 0.30; CTD; 1 papers
- ILK (integrin linked kinase): score 0.30; CTD; 1 papers
- KIT (KIT proto-oncogene, receptor tyrosine kinase): score 0.30; CTD; 1 papers
- LTA (lymphotoxin alpha): score 0.30; CTD; 1 papers
- MIF (macrophage migration inhibitory factor): score 0.30; CTD; 1 papers
- CXCL9 (C-X-C motif chemokine ligand 9): score 0.30; CTD; 1 papers
- SERPINA4 (serpin family A member 4): score 0.30; CTD; 1 papers
- PTPRF (protein tyrosine phosphatase receptor type F): score 0.30; CTD; 1 papers
- RAF1 (Raf-1 proto-oncogene, serine/threonine kinase): score 0.30; CTD; 1 papers
- RXRA (retinoid X receptor alpha): score 0.30; CTD; 1 papers
- RYR2 (ryanodine receptor 2): score 0.30; CTD; 1 papers
- CLEC11A (C-type lectin domain containing 11A): score 0.30; CTD; 1 papers
- CCL3 (C-C motif chemokine ligand 3): score 0.30; CTD; 1 papers
- CCL7 (C-C motif chemokine ligand 7): score 0.30; CTD; 1 papers
- CCL23 (C-C motif chemokine ligand 23): score 0.30; CTD; 1 papers
- SDC1 (syndecan 1): score 0.30; CTD; 1 papers
- SLC2A1 (solute carrier family 2 member 1): score 0.30; CTD; 1 papers
- SLC22A5 (solute carrier family 22 member 5): score 0.30; CTD; 1 papers
- SMARCA2 (SWI/SNF related BAF chromatin remodeling complex subunit ATPase 2): score 0.30; CTD; 1 papers
- SOD2 (superoxide dismutase 2): score 0.30; CTD; 1 papers
- TF (transferrin): score 0.30; CTD; 1 papers
- TFDP2 (transcription factor Dp-2): score 0.30; CTD; 1 papers
- TGFB2 (transforming growth factor beta 2): score 0.30; CTD; 1 papers
- WNT3 (Wnt family member 3): score 0.30; CTD; 1 papers
- FGF18 (fibroblast growth factor 18): score 0.30; CTD; 1 papers
- MTMR4 (myotubularin related protein 4): score 0.30; CTD; 1 papers
- CCNE2 (cyclin E2): score 0.30; CTD; 1 papers
- OSMR (oncostatin M receptor): score 0.30; CTD; 1 papers
- ADAMTS2 (ADAM metallopeptidase with thrombospondin type 1 motif 2): score 0.30; CTD; 1 papers
- ULK2 (unc-51 like autophagy activating kinase 2): score 0.30; CTD; 1 papers
- HDAC4 (histone deacetylase 4): score 0.30; CTD; 1 papers
- HEPH (hephaestin): score 0.30; CTD; 1 papers
- SETDB1 (SET domain bifurcated histone lysine methyltransferase 1): score 0.30; CTD; 1 papers
- ENOX2 (ecto-NOX disulfide-thiol exchanger 2): score 0.30; CTD; 1 papers
- SEMA4F (ssemaphorin 4F): score 0.30; CTD; 1 papers
- CXCL13 (C-X-C motif chemokine ligand 13): score 0.30; CTD; 1 papers
- IGF2BP3 (insulin like growth factor 2 mRNA binding protein 3): score 0.30; CTD; 1 papers
- CCL27 (C-C motif chemokine ligand 27): score 0.30; CTD; 1 papers
- LIMCH1 (LIM and calponin homology domains 1): score 0.30; CTD; 1 papers
- WWC1 (WW and C2 domain containing 1): score 0.30; CTD; 1 papers
- SF3B1 (splicing factor 3b subunit 1): score 0.30; CTD; 1 papers
- CFAP45 (cilia and flagella associated protein 45): score 0.30; CTD; 1 papers
- AGO1 (argonaute RISC component 1): score 0.30; CTD; 1 papers
- AGO2 (argonaute RISC catalytic component 2): score 0.30; CTD; 1 papers
- PYCARD (PYD and CARD domain containing): score 0.30; CTD; 1 papers
- PLLP (plasmolipin): score 0.30; CTD; 1 papers
- FGD6 (FYVE, RhoGEF and PH domain containing 6): score 0.30; CTD; 1 papers
- TBL1XR1 (TBL1X/Y related 1): score 0.30; CTD; 1 papers
- DDX51 (DEAD-box helicase 51): score 0.30; CTD; 1 papers
- NANOS1 (nanos C2HC-type zinc finger 1): score 0.30; CTD; 1 papers
- MIR125A (microRNA 125a): score 0.30; CTD; 1 papers
- MIR484 (microRNA 484): score 0.30; CTD; 1 papers
- PWAR6 (Prader Willi/Angelman region RNA 6): score 0.30; CTD; 1 papers

Disease: Malignant mesothelioma
UMLS: C0345967
